Organism: Homo sapiens
Source: miEAA, miRTarBase mature

microRNAs (2):
- hsa-miR-192-5p
- hsa-miR-215-5p

microRNA set: IRX4
